Organism: Caenorhabditis elegans
Source: WormEnrichr library GO Biological Process 2018
Set type: genes annotated to a Gene Ontology biological process

Genes (10):
cpd-1, cpd-2, eelo-2, egl-21, nape-1, nape-2, pnc-1, pnc-2, T27F6.6, Y67H2A.7

Gene list: cellular amide metabolic process (GO:0043603)
